Organism: Rattus norvegicus
Source: Alliance of Genome Resources disease annotations
Evidence codes: IEA electronic annotation

Associated genes (1):
- Egfr (epidermal growth factor receptor): implicated via orthology, IEA based on EGFR (Hsa)

Disease: neonatal nephrocutaneous inflammatory syndrome
An autoinflammatory disease characterized by intrauterine growth retardation and premature birth, fragile infection-prone skin, and nephromegaly with tubular dysfunction that has material basis in mutation in homozygous or compound heterozygous mutation in the EGFR gene on chromosome 7p11.
Identifier: DOID:0061191
Synonyms: neonatal inflammatory skin and bowel disease 2; NISBD2; NNCIS
Parent terms: is a autosomal recessive disease; is a autoinflammatory disease; is a myocarditis; is a Neonatal Inflammatory Skin and Bowel Disease
